Organism: Homo sapiens
Source: Harmonizome dataset CTD Gene-Disease Associations
Set type: disease
Association: gene-disease associations by manual literature curation
Measurement: association by literature curation

Genes (715):
TPM3, CCND1, TSHR, TP53, EPOR, KRAS, RET, PTGES2, PRDM2, RXRA, HPGD, PTGS2, NCOA4, RAP1GAP, IFNA2, TPR, HRAS, TERT, TCF7L1, EPO, BRAF, SLC5A5, HIF1A, PPARG, CCNB1,
PCNA, SPP1, JUN, TSHB, CDK1, EGFR, BIRC5, CASP3, CDKN1A, ID2, MYC, CTNNB1, IGFBP3, POR, MKI67, SOX17, S100A8, AKT1, CYP1A1, IL2, HMGB2, ANGPTL4, CDK2, BAX, ATF3,
TOP2A, ABCC3, IFNG, CLU, GADD45G, CD9, CD44, CASP9, VEGFA, SERPINE1, EGR1, MCM4, ELN, MCM5, PAPSS2, TNC, BCL2, MAPK1, CFLAR, NFKBIA, CCNA2, CCND3, RELA, GSTT1, MCM6,
JUNB, TSC22D1, GJA1, CD14, WEE1, MAPK3, HMOX1, SOD2, UCP2, SPARC, ALDH1A1, TPO, COL1A2, TMSB4X, NFKB1, CCL20, ALDH2, LPL, NQO1, ARG1, STMN1, IGF1, APAF1, ANXA2, RARA,
CD38, ID3, BID, GADD45A, CYP51A1, KDR, HSPD1, ANXA5, IL1B, FABP5, CIDEA, GSTM2, EPHX1, TNF, GSTA5, INSIG1, CYP3A4, RB1, FOS, CCN2, BAK1, ME1, PHLDA2, NDRG1, GSTM1,
CYCS, GDF15, H2AX, CCL2, UBE2C, UPP1, ECI1, F3, GPX1, PARP1, GCLC, VIM, LCN2, MBP, HMGCS1, MGMT, SP1, SLC27A2, CASP8, CEBPB, SLC16A1, PRC1, INHBC, DUSP1, IRF1,
PRDX2, RPS6KB1, S100A9, BCL2L1, HSPB1, TG, SMAD7, POLD3, CP, PECAM1, HSPA9, ADAMTS1, PPARA, CYP1A2, CDKN1B, EGF, ACOX2, CLDN1, ADM, NUSAP1, CCN5, ABCC2, CAT, GADD45B, KEAP1,
FST, ACSL1, MAPK8, KRT8, TXNIP, SLC2A1, ANXA1, SERPINB2, HSPA8, CDKN2A, CYP26A1, APP, IGFBP2, EDNRB, S100A6, PTEN, ACADVL, SMAD2, ENPP2, NFIA, ALPL, ELOVL6, STAT1, TSC22D3, G0S2,
PLIN2, FAS, ARRDC3, NR1H3, CITED2, IFRD1, CCND2, TFRC, MSMO1, MCM2, NRP1, RBL1, SREBF1, UGT2B17, GSK3B, THRA, AURKA, XIAP, CDKN1C, CBR1, KCTD12, PTTG1, CAV1, TIMP1, TAGLN,
ALAS1, FLT1, DDIT4, ABCG2, GSTP1, FKBP5, AQP3, HMGCS2, TIMP2, CDK4, ABCB4, CDH1, NR1I2, CCNA1, PROM1, NT5E, SQSTM1, FOSL1, FDFT1, SCD, SNX10, SQLE, IL1R1, ACOT1, THRB,
KPNA2, SLC6A13, ABCB1, PRKCD, CFD, MYCN, ACAT2, RARB, CCNE1, ERRFI1, CCNF, DLC1, CYP2E1, PPARD, SOX4, VWF, ACTG1, MMP2, LGALS3, GYS2, EPCAM, GSTA4, CXCL8, NFE2L2, TYMS,
KIF2C, NASP, SEPTIN6, ASS1, DIO1, COL1A1, MT1A, POU2F1, VCAM1, PCK2, RAD50, TNFSF11, GLUL, RXRG, TIMP3, C1S, TNFRSF11B, KAT2B, SORBS1, CDC20, HAL, MMP9, THBS1, EPHX2, DUSP5,
MAPK14, PTK2B, GSTA3, RAD23B, GSTT2, ACO1, IRS2, F8, BGN, TGM2, UGT1A1, MAP2K1, KLF10, HADH, HPRT1, ECH1, IER3, CDKN2C, DNMT1, CSRP3, CROT, SMC4, SRXN1, ITGAM, TGFB1,
DCN, KCNJ16, CCNB2, CD36, APOA1, PLAT, CCL5, PPP1R15A, BRCA1, GPC4, EIF4EBP1, FASLG, PSMB3, PLK2, TCEA3, COL5A2, CRYAB, MCL1, SMPD3, KRT5, CXCR4, GSN, XBP1, HBB, TRIB3,
CCAR1, GPM6B, SCLY, TNFSF9, CTSB, ODC1, ICAM1, GSTM3, CHEK1, BTG2, PTGR1, MDM2, TEK, DUSP10, FOXJ1, FLT4, ID4, CPT1A, SLC40A1, TFPI, H1-2, NDUFS8, TNFSF10, CDH2, IGF1R,
PGK1, PHLDA1, FAM13A, BCAT2, IDI1, DNAJB1, GPD2, TK1, DACT2, HSP90AA1, BIK, DAB2, AIFM1, GPR18, TNFRSF10B, CXCL12, CTH, DECR1, CYP3A7, DHRS9, HSPA5, BMP2, PTGS1, LPIN1, BLVRB,
SDC2, ALDH1A2, YWHAZ, SLC3A2, GSTA2, AKAP12, TBX3, RORA, CYP4B1, TGIF1, LOX, ALB, ACSL3, TAP1, MCM7, NES, HMGCR, SLC26A4, HILPDA, DNAJA4, NREP, CEBPA, NR4A1, MAF, FOXM1,
SON, ARRDC2, TNFRSF11A, HBEGF, COL18A1, GBP2, F5, MAD2L1, FN1, ABCB11, TGFBR2, PDGFB, SESN1, ABCA1, CD52, AQP9, UBC, HDC, RGS2, OGG1, ATP2A1, SLCO3A1, TCF3, AR, PTGDS,
PRKCB, PRKCA, CA2, ABCC6, UGCG, ATP5IF1, SCRG1, CFB, STAT3, FBP2, RANBP1, HSDL2, HNRNPA1, APC, BNIP3L, KLF5, RUNX3, ENG, FSCN1, LAPTM4B, HSD17B2, AKT2, TAT, DUSP6, SOD1,
MMP1, ZEB2, ACAA2, CPT1B, DSC2, CCNG1, GAS6, SLC7A11, BCL2L11, CDC25A, MASP1, CH25H, BCL2A1, GAPDH, GATA3, IL1R2, LDHB, BAD, G6PD, NAB2, CCN1, IRS1, RRM2, APLP2, CDCA7,
IFITM3, H2BC21, INHBE, SAT1, APOE, PRR16, NDUFA9, TTC3, FBN2, DNMT3A, GSTO1, MCM3, NOS2, MGST1, MARCKS, XDH, RBPMS, FSTL1, LSP1, MAP3K6, CYP3A5, COL3A1, SCNN1A, UCHL1, MSH2,
CHDH, GPX3, DDIT3, RAC2, TGFB2, PDLIM1, HSD17B4, CXCL9, CYP2B6, MAOA, BDH1, ACO2, MLF1, PIM1, SOCS3, MAPRE3, CDKN2B, MGLL, SRD5A1, LY6E, GFRA1, PDK2, CASP7, AREG, PPARGC1A,
SGK1, ANXA6, TPD52L1, SLC4A4, PEX11A, SSTR2, HSPB2, FNDC5, CDKN3, SLC22A5, ANXA3, CYP27A1, KLF9, GCK, ANGPT2, CALD1, TFF1, IL4, E2F1, PLAUR, TRIM54, ZC3H11A, TUBA4A, PLSCR1, PTGIS,
EHHADH, IGFBP1, USP2, FASN, BTG1, CREM, RBBP4, FOXO1, APOA4, UGT1A6, ATM, SRM, TMEM97, NOLC1, CXCL10, PMAIP1, SCARB1, TF, CCNO, TINAGL1, MGP, PDGFRA, GSR, GNG2, SLC25A35,
SNAI2, SFRP2, POLA1, KYNU, FABP4, LGALS1, ACTA2, PC, SERPING1, UBE2I, FOXA2, FABP2, DPYD, RPRM, FDPS, LPAR1, ADH4, HMGA2, PPARGC1B, GOT1, HSP90AB1, CD37, ASPG, CKS1B, ACADL,
PHF11, PLEKHO1, CYP1B1, FGFR4, CA3, MVP, SLC6A6, AURKB, FMO1, RHOB, F2R, PALMD, SLA, RHBDF2, DSG2, NR1I3, FMO3, NOL3, AQP1, GFAP, MGST2, ALAS2, TNNI3, MXD1, NR2F2,
PDIA3, COL11A1, GJA5, OAT, AP1S2, CTSL, LTB, ECE1, TPM4, COL6A1, AK4, CLXN, BMP4, TPM1, ARL10, SSPOP, NR1H4, ACOT2, ATP7A, ECHS1, RASD1, DUSP16, WNT2, SLC2A2, IKBKG,
MMP10, COX4I1, NFIB, PDK4, RAF1, KLF6, TJP1, DBP, SHC1, LRPAP1, CLDN11, IGFBP5, GPD1, ZMYND8, FGR, MT2A, FHL1, FHL2, CDCA3, CREBBP, SLAIN1, CES1, ARHGAP5, GCGR, LACTB2,
CES2, VNN1, CDO1, ACAT1, LAMC2, CISH, RPS6, SPINT2, PLPP2, CAMK2G, LPCAT1, PKIB, CEBPD, SDC1, IL10

Set: Thyroid Neoplasms
Link: http://ctdbase.org/detail.go?type=disease&acc=MESH:D013964
